Organism: Homo sapiens
Source: Harmonizome dataset HMDB Metabolites of Enzymes
Set type: metabolite
Association: protein-metabolite associations by manual literature curation
Measurement: association by literature curation

Genes (81):
ACAP1, ASAP1, ATP10A, ATP10B, ATP10D, ATP11A, ATP11B, ATP11C, ATP8A1, ATP8A2, ATP8B1, ATP8B2, ATP8B3, ATP8B4, ATP9A, CAVIN2, CNGA4, INPP5D, INPPL1, PIGA, PIGB, PIGC, PIGF, PIGG, PIGH,
PIGL, PIGM, PIGN, PIGO, PIGQ, PIGS, PIGT, PIGU, PIGV, PIGW, PIGX, PIGY, PIGZ, PIK3C3, PIK3CA, PIK3CB, PIK3CD, PIK3CG, PIP4P1, PIP4P2, PISD, PITPNA, PITPNB, PITPNC1, PITPNM1,
PITPNM2, PITPNM3, PLA1A, PLCB1, PLCB2, PLCB3, PLCB4, PLCD1, PLCD3, PLCD4, PLCE1, PLCG1, PLCG2, PLCH1, PLCH2, PLCXD1, PLCXD2, PLCXD3, PLCZ1, PLEKHA8, PLSCR1, PLSCR2, PLSCR3, PLSCR4, PLSCR5,
PLTP, PREX1, PTDSS1, PTDSS2, PTEN, TPTE2

Gene list: PIP3(18:1(11Z)/18:1(9Z))
Link: http://www.hmdb.ca/metabolites/HMDB10155
